# perichromatin fibrils

Organism: Xenopus laevis
Source: Gene Ontology annotations
Aspect: cellular component
Evidence codes: ISS sequence or structural similarity

Structures of variable diameter visible in the nucleoplasm by electron microscopy, mainly observed near the border of condensed chromatin. The fibrils are enriched in RNA, and are believed to be sites of pre-mRNA splicing and polyadenylylation representing the in situ form of nascent transcripts.

Genes annotated directly (2):
- dhx9.L (DEAH-box helicase 9 L homeolog): located in, ISS
- cpsf6.S (cleavage and polyadenylation specific factor 6 S homeolog): located in, ISS

Identifier: GO:0005726
Parent terms: is a cellular anatomical structure; part of nuclear chromosome; part of chromatin
